Relations of Homo sapiens TNK1 in curated interaction databases, through Pathway Commons

TNK1 interacts with ACP1 (IntAct/BioGRID) [PMID 32707033]; CDC37 (IntAct) [PMID 25036637]; CLTC (IntAct/BioGRID) [PMID 26496610]; DDX1 (IntAct/BioGRID) [PMID 32707033]; DDX5 (IntAct/BioGRID) [PMID 25852190]; FAF2 (IntAct/BioGRID) [PMID 32707033]; FAM168A (IntAct/BioGRID) [PMID 32296183]; G3BP1 (IntAct/BioGRID) [PMID 32707033]; G6PD (BioGRID) [PMID 36736316]; GAK (IntAct/BioGRID) [PMID 26496610]; GRB10 (IntAct/BioGRID) [PMID 32296183]; GTSE1 (IntAct/BioGRID) [PMID 26496610]; HNRNPA1 (IntAct/BioGRID) [PMID 26496610]; HNRNPH2 (IntAct/BioGRID) [PMID 26496610]; HSP90AA1 (BioGRID) [PMID 22939624]; HSP90AB1 (IntAct) [PMID 22939624]; HSPA4 (BioGRID) [PMID 36736316]; ILF3 (IntAct/BioGRID) [PMID 25852190]; JUN (IntAct) [PMID 25609649]; MATR3 (IntAct/BioGRID) [PMID 26496610]; NDFIP1 (IntAct/BioGRID) [PMID 32707033]; NIN (IntAct/BioGRID) [PMID 32707033]; PDGFRA (IntAct/BioGRID) [PMID 26496610]; PLCG1 (BioGRID/HPRD) [PMID 10873601]; SAXO1 (IntAct/BioGRID) [PMID 32296183].
TNK1 interacts with SEC16A (IntAct/BioGRID) [PMID 26496610]; SFN (IntAct/BioGRID) [PMID 15778465, 25852190, 36931259]; SS18L1 (IntAct/BioGRID) [PMID 32296183]; SUGT1 (IntAct) [PMID 25036637]; TUBAL3 (BioGRID) [PMID 36736316]; USP9X (IntAct/BioGRID) [PMID 32707033]; YWHAB (IntAct/BioGRID) [PMID 25852190, 32707033]; YWHAE (IntAct/BioGRID) [PMID 25852190, 32707033, 36931259]; YWHAG (IntAct/BioGRID) [PMID 25852190, 32707033]; YWHAH (IntAct/BioGRID) [PMID 25852190, 32707033]; YWHAQ (IntAct/BioGRID) [PMID 25852190, 32707033]; YWHAZ (IntAct/BioGRID) [PMID 25852190, 32707033]; ZNF250 (IntAct/BioGRID) [PMID 32296183]; ZNF329 (IntAct/BioGRID) [PMID 32296183]; ZNRD2 (BioGRID) [PMID 33961781].